Organism: Homo sapiens
Source: Human Phenotype Ontology gene annotations

Genes with this phenotype in their diseases (3):
- SUN5 (Sad1 and UNC84 domain containing 5): Male infertility due to acephalic spermatozoa (ORPHA:529970, occasional)
- PMFBP1 (polyamine modulated factor 1 binding protein 1): Male infertility due to acephalic spermatozoa (ORPHA:529970, occasional)
- DNHD1 (dynein heavy chain domain 1): spermatogenic failure 65 (OMIM:619712, 6/6)

Phenotype: Abnormal sperm mid-piece morphology
A structural abnormality of the sperm mid-piece.
Identifier: HP:0012867
Synonyms: Sperm mid-piece anomaly
Parent terms: is a Abnormal sperm morphology
